Phenotype: thermotolerance: increased
Species: Candida albicans SC5314
Database: Candida Genome Database phenotype annotations
Description: The ability to survive a period of exposure to extremely high temperature (heat shock).

Genes whose perturbation gives this phenotype (4):
- RAS1 (Ras family GTPase): null, homozygous diploid, classical genetics, slightly increased resistance to heat shock PMID:15269278
- PGA13 (Pga13p): null, homozygous diploid, classical genetics, increased recovery from 60 min heat shock at 55 deg PMID:22343036
- CYR1 (adenylate cyclase): null, homozygous diploid, classical genetics, slightly increased resistance to heat shock PMID:15269278
- EDC3 (Edc3p): null, homozygous diploid, classical genetics PMID:25158786
